Gene list: cell morphogenesis involved in neuron differentiation (GO:0048667)
Species: Drosophila melanogaster
Database: FlyEnrichr library GO Biological Process GeneRIF Predicted zscore
Set type: genes predicted for the term from their co-expression with genes already linked to it

Genes (16):
ADD1 Bap170 fs(1)h H hang Ino80 nito Nup153 Nup358 Pcl Polr2A pzg Set8 Spc105R Taf4 Tlk
